Organism: Homo sapiens
Source: Harmonizome dataset PFOCR Pathway Figure Associations 2024
Set type: pathway
Association: protein-pathway associations extracted from figures in published literature
Measurement: association by literature curation

Genes (21):
ACAT2, C2, C3, DHCR24, DHCR7, EBP, FDPS, GGPS1, HMGCR, HMGCS2, HSD17B7, ID2, MVD, MVK, NSDHL, PMVK, PRKAB1, PRKAG1, SC5D, SQLE, TM7SF2

Gene set: PMC2241839__F3
Cholesterol biosynthesis pathway (Pathway Figure Optical Character Recognition, )
Study: PMC2241839
Link: https://pfocr.wikipathways.org/figures/PMC2241839__F3.html
